GO term: chloroplast intermembrane space
Species: Arabidopsis thaliana
Database: Gene Ontology annotations
Description: The region between the inner and outer lipid bilayers of a chloroplast envelope.
Identifier: GO:0031972
Synonyms: chloroplast envelope lumen
Parent terms: is a plastid intermembrane space; part of chloroplast envelope
Aspect: cellular component
Evidence codes: IDA direct assay; IEA electronic annotation

Genes annotated directly (2):
- MCD1 (multiple chloroplast division site 1): located in, IDA PMID:29967285
- SPD1 (P-loop containing nucleoside triphosphate hydrolases superfamily protein): located in, IDA PMID:21045120

Genes annotated directly: located in, IEA (4):
- CUTA (Nitrogen regulatory PII-like, alpha/beta)
- emb2410 (embryo defective 2410)
- Tic22-III (Tic22-like family protein)
- Tic22-IV (Tic22-like family protein)
